Phenotype: Abnormal optic nerve morphology
Species: Homo sapiens
Database: Human Phenotype Ontology gene annotations
Description: Abnormality of the optic nerve.
Identifier: HP:0000587
Synonyms: Abnormality of the optic nerve; optic nerve abnormalities; Optic nerve issue
Parent terms: is a Abnormal fundus morphology
Child terms with annotated genes: Optic nerve dysplasia (11); Leber optic atrophy (13); Optic neuropathy (65); Optic nerve compression (16); Aplasia/Hypoplasia of the optic nerve (145); Abnormal optic disc morphology (825); Abnormal optic chiasm morphology (10); Morning glory anomaly (7); Optic nerve misrouting (5); Optic pit (1); Optic neuritis (25); Marcus Gunn pupil (1)
Further genes annotated only to more specific terms: 928

Genes with this phenotype in their diseases (33):
- POMT1 (protein O-mannosyltransferase 1): Walker-Warburg syndrome (ORPHA:899, very frequent)
- IARS2 (isoleucyl-tRNA synthetase 2, mitochondrial): Leigh syndrome (ORPHA:506, frequent)
- NOD2 (nucleotide binding oligomerization domain containing 2): Blau syndrome (ORPHA:90340, occasional)
- CYP1B1 (cytochrome P450 family 1 subfamily B member 1): Juvenile glaucoma (ORPHA:98977, frequent)
- ASXL1 (ASXL transcriptional regulator 1): Bohring-Opitz syndrome (OMIM:605039)
- NF2 (NF2, moesin-ezrin-radixin like (MERLIN) tumor suppressor): Full NF2-related schwannomatosis (ORPHA:637, occasional)
- COL4A1 (collagen type IV alpha 1 chain): Walker-Warburg syndrome (ORPHA:899, very frequent)
- AIFM1 (apoptosis inducing factor mitochondria associated 1): Leukoencephalopathy-spondyloepimetaphyseal dysplasia syndrome (ORPHA:83629, frequent)
- EFEMP1 (EGF-like fibulin extracellular matrix protein 1): Juvenile glaucoma (ORPHA:98977, frequent)
- CRPPA (CDP-L-ribitol pyrophosphorylase A): Walker-Warburg syndrome (ORPHA:899, very frequent)
- FANCB (FA complementation group B): VACTERL with hydrocephalus (ORPHA:3412, very frequent)
- MYOC (myocilin): Juvenile glaucoma (ORPHA:98977, frequent)
- MYO5A (myosin VA): Neuroectodermal melanolysosomal disease (ORPHA:33445, occasional)
- PTEN (phosphatase and tensin homolog): Bannayan-Riley-Ruvalcaba syndrome (ORPHA:109, occasional)
- POMK (protein O-mannose kinase): Walker-Warburg syndrome (ORPHA:899, very frequent)
- FKRP (fukutin related protein): Walker-Warburg syndrome (ORPHA:899, very frequent)
- RXYLT1 (ribitol xylosyltransferase 1): Walker-Warburg syndrome (ORPHA:899, very frequent)
- UBE3B (ubiquitin protein ligase E3B): Oculocerebrofacial syndrome, Kaufman type (ORPHA:2707, very frequent)
- B3GALNT2 (beta-1,3-N-acetylgalactosaminyltransferase 2): Walker-Warburg syndrome (ORPHA:899, very frequent)
- TYR (tyrosinase): Oculocutaneous albinism type 1A (ORPHA:79431, frequent); Oculocutaneous albinism type 1B (ORPHA:79434, frequent)
- DAG1 (dystroglycan 1): Walker-Warburg syndrome (ORPHA:899, very frequent)
- B4GAT1 (beta-1,4-glucuronyltransferase 1): Walker-Warburg syndrome (ORPHA:899, very frequent)
- KIF11 (kinesin family member 11): Microcephaly-chorioretinopathy-lymphedema syndrome (ORPHA:2526, occasional)
- LARGE1 (LARGE xylosyl- and glucuronyltransferase 1): Walker-Warburg syndrome (ORPHA:899, very frequent)
- POMGNT2 (protein O-linked mannose N-acetylglucosaminyltransferase 2 (beta 1,4-)): Walker-Warburg syndrome (ORPHA:899, very frequent)
- GATA2 (GATA binding protein 2): GATA2 deficiency spectrum (ORPHA:228423, frequent)
- HNRNPK (heterogeneous nuclear ribonucleoprotein K): Neurodevelopmental disorder-craniofacial dysmorphism-cardiac defect-skeletal anomalies syndrome due to 9q21.3 microdeletion (ORPHA:352665, occasional); Neurodevelopmental disorder-craniofacial dysmorphism-cardiac defect-skeletal anomalies syndrome due to a point mutation (ORPHA:453504, occasional)
- POMGNT1 (protein O-linked mannose N-acetylglucosaminyltransferase 1 (beta 1,2-)): Walker-Warburg syndrome (ORPHA:899, very frequent)
- GGCX (gamma-glutamyl carboxylase): Pseudoxanthoma elasticum-like skin manifestations with retinitis pigmentosa (ORPHA:436274, very frequent)
- SH3TC2 (SH3 domain and tetratricopeptide repeats 2): Charcot-Marie-Tooth disease type 4C (ORPHA:99949, occasional)
- AP1S2 (adaptor related protein complex 1 subunit sigma 2): Fried syndrome (ORPHA:85335, occasional)
- FKTN (fukutin): Walker-Warburg syndrome (ORPHA:899, very frequent)
- POMT2 (protein O-mannosyltransferase 2): Walker-Warburg syndrome (ORPHA:899, very frequent)
